# Skin tag

Organism: Homo sapiens
Source: Enrichr library DisGeNET
Set type: genes associated with a disease
Resource: https://www.disgenet.org

Genes (13):
- AKT1 (AKT serine/threonine kinase 1)
- ANTXR1 (ANTXR cell adhesion molecule 1)
- FGF3 (fibroblast growth factor 3)
- FLCN (folliculin)
- MED12 (mediator complex subunit 12)
- NSMCE2 (NSE2 SUMO ligase component of SMC5/6 complex)
- PIK3CA (phosphatidylinositol-4,5-bisphosphate 3-kinase catalytic subunit alpha)
- PTCH1 (patched 1)
- PTCH2 (patched 2)
- PTEN (phosphatase and tensin homolog)
- SUFU (SUFU negative regulator of hedgehog signaling)
- TSC1 (TSC complex subunit 1)
- TSC2 (TSC complex subunit 2)
